Organism: Homo sapiens
Source: DisGeNET, all sources
Class: Disease or Syndrome

Score 0.3 or more (17):
- CHD2 (chromodomain helicase DNA binding protein 2)
- ATN1 (atrophin 1)
- KCNC1 (potassium voltage-gated channel subfamily C member 1)
- NEU1 (neuraminidase 1)
- SERPINI1 (serpin family I member 1)
- PRNP (prion protein (Kanno blood group))
- TSC1 (TSC complex subunit 1)
- EPM2A (EPM2A glucan phosphatase, laforin)
- GOSR2 (golgi SNAP receptor complex member 2)
- CERS1 (ceramide synthase 1)
- AFG3L2 (AFG3 like matrix AAA peptidase subunit 2)
- SACS (sacsin molecular chaperone)
- CLN6 (CLN6 transmembrane ER protein)
- PRDM8 (PR/SET domain 8)
- TBC1D24 (TBC1 domain family member 24)
- LMNB2 (lamin B2)
- NHLRC1 (NHL repeat containing E3 ubiquitin protein ligase 1)

Disease: Biotin-Responsive Encephalopathy
UMLS: C0751780
